combined oxidative phosphorylation deficiency 16
Danio rerio, Alliance of Genome Resources disease annotations

A combined oxidative phosphorylation deficiency that has material basis in homozygous or compound heterozygous mutation in the MRPL44 gene on chromosome 2q36.1.

Identifier: DOID:0111469
Synonyms: COXPD16; infantile hypertrophic cardiomyopathy due to MRPL44 deficiency
Parent terms: is a autosomal recessive disease; is a combined oxidative phosphorylation deficiency
Evidence codes: IEA electronic annotation

Associated genes (1):
- mrpl44 (mitochondrial ribosomal protein L44): implicated via orthology, IEA based on MRPL44 (Hsa)
